# Hey1 (hairy/enhancer-of-split related with YRPW motif 1) (part 2 of 4)

Organism: Mus musculus
Source: TFLink, small- and large-scale evidence

Targets, continued:
Eea1, Eed, Eef1a1, Eef1a2, Eef1akmt1, Eef1akmt2, Eef1akmt3, Eef1akmt4, Eef1b2, Eef1d, Eef1e1, Eef1g, Eef2, Eef2k, Eef2kmt, Eefsec, Eeig1, Eeig2, Eepd1, Efcab10, Efcab11, Efcab14, Efcab3, Efcab7, Efcab9,
Efcc1, Efemp1, Efemp2, Efhd1, Efhd2, Efl1, Efna1, Efna2, Efna3, Efna4, Efna5, Efnb1, Efnb2, Efnb3, Efr3a, Efr3b, Efs, Eftud2, Egf, Egfem1, Egfl7, Egfl8, Egflam, Egfr, Egln1,
Egr1, Egr2, Egr3, Egr4, Ehbp1, Ehbp1l1, Ehd1, Ehd2, Ehd3, Ehd4, Ehf, Ehmt1, Ehmt2, Ei24, Eid1, Eid2, Eid2b, Eif1, Eif1a, Eif1ad, Eif1ax, Eif1b, Eif2a, Eif2ak1, Eif2ak2,
Eif2ak3, Eif2ak4, Eif2b1, Eif2b2, Eif2b3, Eif2b4, Eif2b5, Eif2d, Eif2s1, Eif2s2, Eif2s3x, Eif3b, Eif3d, Eif3e, Eif3f, Eif3g, Eif3h, Eif3i, Eif3j1, Eif3j2, Eif3k, Eif3m, Eif4a1, Eif4a2, Eif4a3,
Eif4b, Eif4e, Eif4e1b, Eif4e2, Eif4e3, Eif4ebp1, Eif4ebp2, Eif4ebp3, Eif4enif1, Eif4g1, Eif4g2, Eif4g3, Eif4h, Eif5, Eif5a, Eif5a2, Eif5b, Eif6, Eipr1, Elac1, Elac2, Elapor1, Elapor2, Elavl1, Elavl2,
Elavl3, Elavl4, Elf1, Elf2, Elf3, Elf4, Elfn2, Elk1, Elk3, Elk4, Ell, Ell2, Elmo1, Elmo2, Elmo3, Elmod2, Elmod3, Eloa, Eloc, Elof1, Elovl1, Elovl2, Elovl3, Elovl4, Elovl5,
Elovl6, Elovl7, Elp1, Elp2, Elp5, Elp6, Emb, Emc1, Emc10, Emc3, Emc4, Emc6, Emc7, Emc8, Emc9, Emd, Eme1, Eme2, Emg1, Emid1, Emilin1, Emilin2, Emilin3, Eml1, Eml2,
Eml4, Eml6, Emp2, Emx2, En2, Enah, Enc1, Endog, Endov, Eng, Engase, Enkd1, Enkur, Eno1, Eno2, Eno3, Eno4, Enoph1, Enox1, Enox2, Enpp1, Enpp4, Enpp5, Ensa, Entpd1,
Entpd2, Entpd3, Entpd5, Entpd6, Entpd7, Entr1, Entrep1, Entrep2, Entrep3, Eny2, Eogt, Ep300, Ep400, Epas1, Epb41, Epb41l1, Epb41l2, Epb41l3, Epb41l4a, Epb41l4b, Epb41l5, Epc1, Epc2, Epg5, Epha1,
Epha10, Epha2, Epha3, Epha4, Epha5, Epha6, Epha7, Epha8, Ephb2, Ephb3, Ephb4, Ephb6, Ephx2, Ephx4, Epm2a, Epm2aip1, Epn1, Epn2, Epn3, Epo, Epop, Eprs1, Eps15, Eps15l1, Eps8,
Eps8l1, Eps8l2, Eral1, Eras, Erbb2, Erbb3, Erbb4, Erbin, Erc1, Erc2, Ercc1, Ercc2, Ercc3, Ercc4, Ercc5, Ercc6, Ercc6l2, Ercc8, Ereg, Erfe, Erg28, Ergic1, Ergic2, Ergic3, Erh,
Eri2, Eri3, Erich1, Erich2, Erich5, Erlec1, Erlin1, Erlin2, Ermp1, Ern1, Ero1a, Ero1b, Erp29, Erp44, Errfi1, Esam, Esco1, Esco2, Esf1, Espl1, Espn, Esr1, Esrp1, Esrp2, Esrra,
Esrrb, Esrrg, Esyt2, Esyt3, Etaa1, Etf1, Etfa, Etfb, Etfbkmt, Etfdh, Etfrf1, Etl4, Etnk1, Etnk2, Etnppl, Ets1, Ets2, Etv1, Etv3, Etv4, Etv5, Etv6, Eva1a, Eva1b, Eva1c,
Evc, Evc2, Evi5, Evi5l, Evl, Evpl, Ewsr1, Exd1, Exd2, Exo1, Exo5, Exoc1, Exoc2, Exoc3, Exoc3l, Exoc3l4, Exoc4, Exoc5, Exoc6, Exoc6b, Exoc7, Exoc8, Exog, Exosc1, Exosc10,
Exosc3, Exosc4, Exosc5, Exosc7, Exosc8, Exosc9, Ext1, Ext2, Extl1, Extl2, Extl3, Eya1, Eya2, Eya3, Eya4, Ezh1, Ezh2, Ezr, F11r, F2r, F2rl1, F3, F5, F8, F8a,
Fa2h, Faah, Faap100, Faap20, Fabp3, Fabp5, Fadd, Fads1, Fads2, Fads3, Fads6, Faf1, Faf2, Fah, Fahd1, Fahd2a, Faim, Fam107b, Fam110a, Fam110b, Fam110c, Fam111a, Fam114a1, Fam114a2, Fam117b,
Fam120a, Fam120c, Fam124a, Fam131a, Fam131b, Fam131c, Fam133b, Fam135a, Fam135b, Fam13a, Fam13b, Fam13c, Fam149b, Fam151b, Fam161a, Fam161b, Fam162a, Fam163b, Fam167a, Fam168a, Fam168b, Fam169a, Fam169b, Fam171a1, Fam171a2,
Fam174a, Fam174c, Fam178b, Fam181b, Fam184a, Fam186a, Fam187b, Fam193a, Fam193b, Fam199x, Fam204a, Fam20a, Fam20b, Fam20c, Fam216a, Fam217b, Fam219a, Fam219b, Fam220a, Fam221a, Fam221b, Fam222a, Fam222b, Fam227a, Fam227b,
Fam228a, Fam228b, Fam229a, Fam229b, Fam234a, Fam234b, Fam241a, Fam241b, Fam25a, Fam32a, Fam3a, Fam3c, Fam43a, Fam43b, Fam50a, Fam53a, Fam53b, Fam53c, Fam72a, Fam76a, Fam76b, Fam78a, Fam78b, Fam89a, Fam8a1,
Fam90a1b, Fam91a1, Fam98a, Fam98c, Fan1, Fanca, Fancb, Fancc, Fancd2, Fancd2os, Fance, Fancf, Fancg, Fanci, Fancl, Fancm, Fank1, Far1, Farp1, Farp2, Fars2, Farsa, Farsb, Fas, Fasn,
Fastk, Fastkd1, Fastkd3, Fastkd5, Fat1, Fat4, Fau, Faxc, Fbf1, Fbh1, Fbl, Fblim1, Fbll1, Fbln1, Fbln2, Fbln5, Fbln7, Fbn1, Fbn2, Fbp2, Fbrs, Fbrsl1, Fbxl12, Fbxl13, Fbxl14,
Fbxl16, Fbxl17, Fbxl18, Fbxl19, Fbxl2, Fbxl20, Fbxl21, Fbxl3, Fbxl4, Fbxl5, Fbxl6, Fbxl7, Fbxl8, Fbxl9, Fbxo10, Fbxo11, Fbxo15, Fbxo17, Fbxo2, Fbxo21, Fbxo22, Fbxo24, Fbxo25, Fbxo27, Fbxo28,
Fbxo3, Fbxo30, Fbxo31, Fbxo32, Fbxo33, Fbxo34, Fbxo36, Fbxo38, Fbxo39, Fbxo4, Fbxo41, Fbxo42, Fbxo43, Fbxo44, Fbxo46, Fbxo48, Fbxo5, Fbxo6, Fbxo7, Fbxo8, Fbxo9, Fbxw11, Fbxw17, Fbxw2, Fbxw4,
Fbxw5, Fbxw7, Fbxw8, Fbxw9, Fcer1g, Fcho1, Fcho2, Fchsd1, Fchsd2, Fcmr, Fcor, Fcsk, Fdft1, Fdps, Fdx1, Fdx2, Fdxacb1, Fdxr, Fech, Fem1b, Fem1c, Fer, Fermt1, Fermt2, Ferry3,
Fes, Fev, Fez1, Fez2, Fezf1, Fezf2, Fgd1, Fgd3, Fgd4, Fgd5, Fgd6, Fgf1, Fgf10, Fgf13, Fgf14, Fgf15, Fgf16, Fgf17, Fgf18, Fgf2, Fgf20, Fgf21, Fgf22, Fgf3, Fgf4,
Fgf5, Fgf8, Fgf9, Fgfbp1, Fgfr1, Fgfr1op2, Fgfr2, Fgfr3, Fgfrl1, Fggy, Fgl2, Fh1, Fhad1, Fhdc1, Fhip1b, Fhip2a, Fhip2b, Fhit, Fhl1, Fhl2, Fhl3, Fhl4, Fhod1, Fhod3, Fibcd1,
Ficd, Figla, Fign, Fignl1, Fignl2, Filip1, Filip1l, Fimp1, Fip1l1, Fis1, Fiz1, Fkbp10, Fkbp11, Fkbp15, Fkbp1a, Fkbp1b, Fkbp2, Fkbp3, Fkbp4, Fkbp5, Fkbp6, Fkbp7, Fkbp8, Fkbp9, Fkrp,
Fktn, Flcn, Flii, Flna, Flnb, Flnc, Flot1, Flot2, Flrt2, Flrt3, Flt1, Flt3l, Flvcr1, Flvcr2, Flywch1, Flywch2, Fmc1, Fmn1, Fmn2, Fmnl1, Fmnl2, Fmnl3, Fmo5, Fmr1, Fn1,
Fn3k, Fn3krp, Fnbp1, Fnbp1l, Fnbp4, Fndc1, Fndc11, Fndc3a, Fndc3b, Fndc3c1, Fndc4, Fndc5, Fnip1, Fnip2, Fnta, Focad, Folr1, Fos, Fosb, Fosl2, Foxa1, Foxa2, Foxa3, Foxb1, Foxb2,
Foxc1, Foxd2, Foxf1, Foxf2, Foxh1, Foxi3, Foxj2, Foxj3, Foxk1, Foxk2, Foxl2, Foxl3, Foxm1, Foxn2, Foxn3, Foxn4, Foxo1, Foxo3, Foxo4, Foxo6, Foxp1, Foxp2, Foxp4, Foxq1, Foxr1,
Foxred1, Foxred2, Fpgs, Fpgt, Fra10ac1, Fras1, Frat1, Frat2, Frem1, Frem2, Frem3, Frg1, Frg2f1, Frmd4a, Frmd4b, Frmd5, Frmd6, Frmd8, Frmpd1, Frmpd4, Frrs1l, Frs2, Frs3, Fry, Fryl,
Frzb, Fsbp, Fscn1, Fscn2, Fsd1, Fsd1l, Fst, Fstl1, Fstl3, Fstl4, Fstl5, Fth1, Ftl1, Fto, Fubp1, Fubp3, Fuca1, Fuca2, Fundc1, Fundc2, Fuom, Furin, Fus, Fut1, Fut8,
Fut9, Fuz, Fxr1, Fxr2, Fxyd5, Fyb2, Fyco1, Fyn, Fyttd1, Fzd1, Fzd10, Fzd2, Fzd3, Fzd4, Fzd6, Fzd7, Fzd9, Fzr1, G0s2, G2e3, G3bp1, G3bp2, G430095P16Rik, G6pc3, G6pdx,
Gaa, Gab1, Gab3, Gabarap, Gabarapl2, Gabbr1, Gabbr2, Gabpa, Gabpb1, Gabpb2, Gabra2, Gabra4, Gabrb1, Gabrb3, Gabrd, Gabre, Gabrg3, Gabrq, Gad1, Gad2, Gadd45a, Gadd45g, Gak, Gal, Gal3st1,
Gale, Galk1, Galk2, Galns, Galnt1, Galnt10, Galnt11, Galnt13, Galnt14, Galnt15, Galnt16, Galnt17, Galnt18, Galnt2, Galnt4, Galnt6, Galnt9, Galp, Galr2, Galr3, Galt, Gamt, Gan, Ganab, Ganc,
Gapdh, Gar1, Garem1, Garem2, Garin3, Garin5a, Garnl3, Garre1, Gars1, Gart, Gas1, Gas2, Gas2l1, Gas6, Gas7, Gask1a, Gata2, Gata3, Gata3un, Gata4, Gata5, Gata6, Gatad1, Gatad2a, Gatad2b,
Gatb, Gatc, Gatd1, Gatd3a, Gatm, Gba2, Gbe1, Gbf1, Gbp4, Gbp5, Gbx1, Gbx2, Gca, Gcat, Gcc1, Gcc2, Gcdh, Gcfc2, Gch1, Gchfr, Gck, Gclc, Gclm, Gcn1, Gcnt1,
Gcnt2, Gda, Gdap1l1, Gdap2, Gde1, Gdf1, Gdf10, Gdf11, Gdf3, Gdf6, Gdf7, Gdf9, Gdi1, Gdi2, Gdnf, Gdpd1, Gdpd5, Gdpgp1, Gem, Gemin2, Gemin4, Gemin6, Gemin7, Gen1, Get1,
Get4, Gfer, Gfi1b, Gfm1, Gfm2, Gfod1, Gfod2, Gfpt1, Gfpt2, Gfra1, Gfra2, Gfra3, Gfra4, Gfus, Gga2, Gga3, Ggact, Ggct, Ggcx, Ggh, Ggn, Ggnbp1, Ggnbp2, Ggps1, Ggt1,
Ggt7, Ggta1, Ghdc, Ghitm, Ghr, Ghsr, Gid4, Gid8, Gigyf2, Gimap9, Gin1, Ginm1, Gins1, Gins2, Gins3, Gins4, Gipc1, Gipc2, Gipc3, Gipr, Git1, Git2, Gja1, Gja3, Gja4,
Gjb1, Gjb2, Gjb3, Gjb6, Gjc1, Gjd2, Gjd3, Gk, Gk5, Gkap1, Gla, Glb1, Glb1l, Glb1l2, Glcci1, Glce, Gldc, Gle1, Glg1, Gli1, Gli2, Gli3, Glipr2, Glis1, Glis2,
Glis3, Glmn, Glo1, Glod4, Glp1r, Glra1, Glra2, Glrb, Glrx2, Glrx3, Glrx5, Gls, Gls2, Glt1d1, Glt28d2, Glt8d1, Glt8d2, Gltd3, Gltp, Glud1, Glul, Glyr1, Gm10190, Gm10203, Gm10277,
Gm10295, Gm10300, Gm10306, Gm10308, Gm10382, Gm10406, Gm10447, Gm10549, Gm10643, Gm10644, Gm10645, Gm10699, Gm10715, Gm10717, Gm10718, Gm10719, Gm10720, Gm10722, Gm10762, Gm10775, Gm10778, Gm10800, Gm10801, Gm10837, Gm10840,
Gm10941, Gm11042, Gm11116, Gm11149, Gm11168, Gm11175, Gm11444, Gm11627, Gm11992, Gm12258, Gm12830, Gm13090, Gm13889, Gm14393, Gm14401, Gm15217, Gm15446, Gm16181, Gm16253, Gm17324, Gm17349, Gm19426, Gm20390, Gm20422, Gm20431,
Gm20441, Gm20458, Gm20479, Gm20503, Gm20517, Gm20518, Gm20521, Gm20532, Gm20547, Gm20604, Gm20662, Gm20695, Gm20696, Gm20708, Gm20715, Gm21738, Gm21863, Gm21969, Gm21974, Gm21981, Gm21985, Gm21992, Gm2237, Gm26620, Gm26920,
Gm26938, Gm26965, Gm27021, Gm27029, Gm28036, Gm28038, Gm28042, Gm28043, Gm28047, Gm28051, Gm28539, Gm28778, Gm2897, Gm29394, Gm29427, Gm29609, Gm2974, Gm2a, Gm3164, Gm3248, Gm3252, Gm3336, Gm3411, Gm3468, Gm3604,
Gm3625, Gm3667, Gm37240, Gm37388, Gm37988, Gm4131, Gm42688, Gm42791, Gm42878, Gm42957, Gm43517, Gm43552, Gm43720, Gm43738, Gm44503, Gm49342, Gm49486, Gm5089, Gm5113, Gm5148, Gm527, Gm5444, Gm5447, Gm5464, Gm5468,
Gm5475, Gm5617, Gm5784, Gm6658, Gm6871, Gm7008, Gm7276, Gm8206, Gm8237, Gm867, Gm973, Gm9776, Gm9821, Gm9903, Gm9918, Gm9922, Gm9925, Gm9945, Gm9949, Gm9955, Gm9958, Gm9978, Gm9996, Gmcl1, Gmds,
Gmeb1, Gmeb2, Gmfb, Gmfg, Gmip, Gmnn, Gmppa, Gmppb, Gmpr2, Gna11, Gna12, Gna13, Gna15, Gnai1, Gnai2, Gnai3, Gnal, Gnao1, Gnaq, Gnas, Gnat1, Gnaz, Gnb1, Gnb1l, Gnb2,
Gnb4, Gne, Gng10, Gng12, Gng13, Gng2, Gng3, Gng4, Gng5, Gng7, Gngt2, Gnl1, Gnl2, Gnl3, Gnl3l, Gnmt, Gnpat, Gnpda1, Gnpda2, Gnpnat1, Gnptab, Gnptg, Gns, Golga1, Golga2,
Golga3, Golga4, Golga5, Golga7, Golgb1, Golim4, Golm1, Golm2, Golph3, Golt1b, Gon7, Gorab, Gorasp1, Gorasp2, Gosr1, Gosr2, Got1, Gpaa1, Gpalpp1, Gpam, Gpank1, Gpat2, Gpat3, Gpat4, Gpatch1,
Gpatch11, Gpatch2, Gpatch2l, Gpatch3, Gpatch4, Gpatch8, Gpbp1, Gpbp1l1, Gpc1, Gpc2, Gpc3, Gpc4, Gpc5, Gpc6, Gpcpd1, Gpd1l, Gpd2, Gphn, Gphr, Gpi1, Gpkow, Gpm6b, Gpn1, Gpn3, Gpr107,
Gpr108, Gpr12, Gpr137, Gpr137c, Gpr139, Gpr146, Gpr153, Gpr155, Gpr156, Gpr158, Gpr160, Gpr176, Gpr180, Gpr19, Gpr20, Gpr21, Gpr26, Gpr27, Gpr3, Gpr37, Gpr4, Gpr45, Gpr6, Gpr68, Gpr75,
Gpr83, Gpr85, Gprasp1, Gprasp2, Gprasp3, Gprc5a, Gprc5b, Gprin1, Gprin3, Gps1, Gps2, Gpsm1, Gpsm2, Gpt2, Gpx1, Gpx4, Gpx7, Gpx8, Gramd1a, Gramd1b, Gramd2b, Gramd4, Grb10, Grb14, Grb2,
Grcc10, Greb1, Greb1l, Grem1, Grem2, Grhl1, Grhl2, Grhl3, Grhpr, Gria2, Gria4, Grid1, Grid2, Grid2ip, Grifin, Grik2, Grik3, Grik4, Grik5, Grin1, Grin2a, Grin2b, Grin2c, Grin2d, Grin3a,
Grin3b, Grina, Grip1, Grip2, Gripap1, Grk2, Grk3, Grk4, Grk5, Grk6, Grm1, Grm2, Grm3, Grm4, Grm6, Grm7, Grm8, Grn, Grp, Grpel1, Grpel2, Grsf1, Grtp1, Grwd1, Gsap,
Gsc, Gscdt, Gsdma, Gsdmd, Gsdme, Gse1, Gsg1l, Gsk3a, Gsk3b, Gskip, Gsn, Gspt1, Gspt2, Gss, Gsta4, Gstcd, Gstm1, Gstm4, Gstm5, Gstm7, Gsto1, Gsto2, Gstp1, Gstp2, Gstp3,
Gstt1, Gstt2, Gstt3, Gstz1, Gsx1, Gsx2, Gtf2a1, Gtf2a1l, Gtf2a2, Gtf2b, Gtf2e1, Gtf2e2, Gtf2f1, Gtf2f2, Gtf2h1, Gtf2h2, Gtf2h3, Gtf2h5, Gtf2i, Gtf2ird1, Gtf2ird2, Gtf3a, Gtf3c1, Gtf3c2, Gtf3c3,
Gtf3c4, Gtf3c5, Gtf3c6, Gtpbp1, Gtpbp10, Gtpbp2, Gtpbp3, Gtpbp4, Gtpbp6, Gtsf1, Gucd1, Gucy1a1, Gucy1a2, Gucy1b1, Guf1, Guk1, Gulp1, Gusb, Gxylt1, Gxylt2, Gyg1, Gys1, Gzf1, H13, H1f10,
H1f2, H1f3, H1f4, H2-K1, H2-M5, H2-Q10, H2-Q6, H2-Q7, H2-T23, H2-T24, H2ac1, H2ac10, H2ac11, H2ac12, H2ac13, H2ac18, H2ac20, H2ac22, H2ac23, H2ac25, H2ac4, H2ac6, H2ac7, H2ac8, H2aj,
H2ax, H2az1, H2az2, H2bc1, H2bc12, H2bc14, H2bc18, H2bc21, H2bc22, H2bc3, H2bc4, H2bc7, H2bc9, H3-3a, H3c1, H3c2, H4c1, H60b, H6pd, Habp4, Hacd1, Hacd2, Hacd4, Hace1, Hacl1,
Hacl2, Hadh, Hadha, Hadhb, Hagh, Haghl, Hand1, Hap1, Hapln1, Hapln3, Hapln4, Harbi1, Hars1, Hars2, Has1, Has2, Has3, Haspin, Hat1, Haus1, Haus2, Haus3, Haus4, Haus6, Haus7,
Haus8, Hax1, Hbegf, Hbp1, Hbs1l, Hccs, Hcfc1, Hcfc1r1, Hcfc2, Hck, Hcn1, Hcn3, Hcn4, Hcrtr1, Hdac1, Hdac10, Hdac11, Hdac4, Hdac5, Hdac6, Hdac7, Hddc2, Hddc3, Hdgf, Hdgfl1,
Hdgfl2, Hdgfl3, Hdhd2, Hdhd3, Hdhd5, Hdlbp, Heatr3, Heatr5a, Heatr5b, Heatr6, Hebp1, Heca, Hectd1, Hectd2, Hectd3, Hectd4, Hecw2, Heg1, Hells, Helq, Helt, Helz, Helz2, Hemk1, Hemk2,
Henmt1, Herc1, Herc2, Herc3, Herc4, Herc6, Herpud1, Herpud2, Hes1, Hes2, Hes5, Hes6, Hes7, Hexa, Hexb, Hexd, Hexim1, Hexim2, Hey2, Heyl, Hfe, Hfm1, Hgs, Hhatl, Hhex,
Hhip, Hibadh, Hibch, Hic1, Hic2, Hid1, Hif1a, Hif3a, Higd2a, Hikeshi, Hilpda, Hinfp, Hint1, Hint2, Hint3, Hip1, Hip1r, Hipk1, Hipk2, Hipk3, Hipk4, Hira, Hirip3, Hist1h2ap, Hivep1,
Hivep2, Hivep3, Hjurp, Hk1, Hk2, Hkdc1, Hlcs, Hlf, Hltf, Hlx, Hmbox1, Hmces, Hmcn1, Hmcn2, Hmg20a, Hmg20b, Hmga1, Hmga2, Hmgb1, Hmgb2, Hmgb3, Hmgcl, Hmgcll1, Hmgcr, Hmgcs1,
Hmgn1, Hmgn2, Hmgn3, Hmgn5, Hmgxb3, Hmgxb4, Hmmr, Hmox1, Hmox2, Hmx1, Hmx2, Hmx3, Hnf1a, Hnf1b, Hnrnpa0, Hnrnpa1, Hnrnpa2b1, Hnrnpa3, Hnrnpab, Hnrnpc, Hnrnpd, Hnrnpdl, Hnrnpf, Hnrnph1, Hnrnph3,
Hnrnpk, Hnrnpl, Hnrnpll, Hnrnpm, Hnrnpr, Hnrnpu, Hnrnpul2, Hoga1, Homer1, Homer2, Homer3, Homez, Hook1, Hook2, Hook3, Hopx, Hormad1, Hormad2, Hoxa1, Hoxa2, Hoxa4, Hoxa5, Hoxa6, Hoxa7, Hoxb1,
Hoxb5, Hoxb9, Hoxc10, Hoxc13, Hoxc5, Hoxc8, Hoxc9, Hoxd10, Hoxd13, Hoxd3, Hoxd8, Hp1bp3, Hpca, Hpcal1, Hpcal4, Hpf1, Hpgd, Hpn, Hprt1, Hps1, Hps4, Hps5, Hps6, Hras, Hrh1,
Hrh2, Hrh3, Hrk, Hs1bp3, Hs2st1, Hs3st1, Hs3st2, Hs3st3a1, Hs3st3b1, Hs3st4, Hs3st5, Hs6st1, Hs6st2, Hs6st3, Hsbp1, Hscb, Hsd11b1, Hsd11b2, Hsd17b10, Hsd17b11, Hsd17b12, Hsd17b14, Hsd17b2, Hsd17b4, Hsd17b7,
Hsd17b8, Hsd3b7, Hsdl1, Hsdl2, Hsf1, Hsf2, Hsf2bp, Hsf4, Hsf5, Hsp90aa1, Hsp90ab1, Hsp90b1, Hspa12b, Hspa14, Hspa1b, Hspa1l, Hspa2, Hspa4, Hspa4l, Hspa5, Hspa8, Hspa9, Hspb1, Hspb3, Hspb6,
Hspb7, Hspb8, Hspb9, Hspbap1, Hspbp1, Hspd1, Hspe1, Hspg2, Hsph1, Htatip2, Htatsf1, Htr1a, Htr1b, Htr1d, Htr1f, Htr3a, Htr4, Htr5a, Htr5b, Htr6, Htr7, Htra1, Htra2, Htra3, Htra4,
Hunk, Hus1, Hus1b, Huwe1, Hvcn1, Hyal2, Hyal3, Hycc1, Hycc2, Hyi, Hykk, Hyls1, Hyou1, Hypk, I0C0044D17Rik, Iah1, Iars1, Iba57, Ibtk, Ica1, Ica1l, Icam1, Icam5, Ice1, Icmt,
Icosl, Id1, Id3, Id4, Idh1, Idh2, Idh3a, Idh3g, Idi1, Idnk, Ido1, Ido2, Ids, Idua, Ier3, Ier3ip1, Ier5l, Iffo1, Iffo2, Ifi27, Ifi30, Ifih1, Ifitm1, Ifitm10, Ifitm5,
Ifitm7, Ifnar1, Ifnar2, Ifngr1, Ifngr2, Ifnlr1, Ifrd1, Ifrd2, Ift122, Ift140, Ift172, Ift20, Ift22, Ift25, Ift38, Ift46, Ift52, Ift54, Ift57, Ift70a2, Ift74, Ift80, Ift81, Igdcc3, Igdcc4,
Igf1, Igf1r, Igf2, Igf2bp1, Igf2bp2, Igf2bp3, Igf2r, Igfals, Igfbp1, Igfbp2, Igfbp3, Igfbp4, Ighmbp2, Ighv8-2, Iglon5, Igsf1, Igsf10, Igsf11, Igsf23, Igsf3, Igsf8, Igsf9, Igsf9b, Ik, Ikbip,
Ikbkb, Ikbkg, Ikzf2, Ikzf3, Ikzf4, Ikzf5, Il10ra, Il10rb, Il11ra1, Il12rb2, Il13ra1, Il15ra, Il17b, Il17d, Il17ra, Il17rb, Il17rd, Il1r1, Il1rap, Il1rapl2, Il20ra, Il22ra1, Il27ra, Il31, Il33,
Il34, Il3ra, Il4i1, Il4ra, Il6, Il6st, Il7, Ildr1, Ildr2, Ilf2, Ilf3, Ilk, Ilkap, Ilrun, Immp1l, Immp2l, Immt, Imp4, Impa1, Impa2, Impact, Impdh1, Impdh2, Ina, Inafm1,
Inafm2, Inava, Inca1, Incenp, Inf2, Ing1, Ing2, Ing3, Ing5, Inha, Inhbe, Inhca, Inip, Inka1, Inka2, Ino80, Ino80c, Ino80d, Inpp1, Inpp4a, Inpp4b, Inpp5a, Inpp5d, Inpp5e, Inpp5f,
Inpp5j, Inpp5k, Inppl1, Insc, Insig1, Insig2, Insl3, Insm1, Insr, Insyn1, Insyn2a, Ints1, Ints10, Ints11, Ints12, Ints13, Ints14, Ints2, Ints3, Ints4, Ints5, Ints6, Ints6l, Ints7, Ints8,
Ints9, Invs, Ip6k1, Ip6k2, Ipmk, Ipo11, Ipo13, Ipo4, Ipo5, Ipo7, Ipo8, Ipo9, Ipp, Ippk, Iqank1, Iqcb1, Iqcc, Iqce, Iqcg, Iqch, Iqck, Iqgap1, Iqgap2, Iqgap3, Iqsec1,
Iqsec2, Iqsec3, Irag2, Irak1, Irak2, Irak3, Irak4, Irf1, Irf2, Irf2bp1, Irf2bp2, Irf2bpl, Irf3, Irf5, Irf6, Irf8, Irf9, Irgm1, Irgq, Irs2, Irs3, Irs4, Irx1, Irx2, Irx3,
Irx4, Irx5, Irx6, Isca1, Isca2, Iscu, Isg20l2, Isl1, Isl2, Islr2, Ism1, Ism2, Isoc1, Isoc2a, Isoc2b, Ist1, Isy1, Isyna1, Itch, Itfg1, Itfg2, Itga1, Itga11, Itga2, Itga2b,
Itga3, Itga4, Itga5, Itga6, Itga7, Itga8, Itga9, Itgad, Itgav, Itgb1, Itgb1bp1, Itgb2l, Itgb3, Itgb3bp, Itgb4, Itgb5, Itgb7, Itgb8, Itgbl1, Itln1, Itm2a, Itm2b, Itm2c, Itpa, Itpk1,
Itpka, Itpkc, Itpr1, Itpr2, Itpr3, Itprid2, Itprip, Itpripl1, Itpripl2, Itsn1, Itsn2, Ivd, Ivns1abp, Iws1, Izumo1, Izumo2, Izumo4, Jade1, Jade2, Jade3, Jag1, Jag2, Jagn1, Jak1, Jak2,
Jak3, Jakmip1, Jakmip2, Jakmip3, Jam2, Jam3, Jarid2, Jazf1, Jdp2, Jhy, Jkamp, Jmjd1c, Jmjd4, Jmjd6, Jmjd7, Jmjd8, Jmy, Josd1, Josd2, Jph1, Jph3, Jpt1, Jpt2, Jrk, Jtb,
Jun, Junb, Jup, Kalrn, Kank2, Kank4, Kansl1, Kansl1l, Kansl2, Kansl3, Kars1, Kat14, Kat2a, Kat2b, Kat5, Kat6a, Kat6b, Kat7, Kat8, Katna1, Katnal1, Katnal2, Katnb1, Katnbl1, Katnip,
Kazald1, Kazn, Kbtbd11, Kbtbd12, Kbtbd2, Kbtbd3, Kbtbd4, Kbtbd6, Kbtbd7, Kbtbd8, Kcmf1, Kcna1, Kcna2, Kcna3, Kcna4, Kcna6, Kcna7, Kcnab1, Kcnab2, Kcnab3, Kcnb1, Kcnb2, Kcnc1, Kcnc2, Kcnc3,
Kcnc4, Kcnd1, Kcnd2, Kcnd3, Kcne3, Kcng1, Kcng2, Kcng3, Kcnh1, Kcnh2, Kcnh3, Kcnh4, Kcnh5, Kcnh6, Kcnh8, Kcnip1, Kcnip2, Kcnip3, Kcnip4, Kcnj10, Kcnj11, Kcnj12, Kcnj2, Kcnj3, Kcnj4,
Kcnj5, Kcnj6, Kcnj8, Kcnk12, Kcnk15, Kcnk2, Kcnk3, Kcnk5, Kcnk6, Kcnk7, Kcnmb4, Kcnn2, Kcnn3, Kcnn4, Kcnq1, Kcnq3, Kcnq4, Kcnq5, Kcns1, Kcns2, Kcns3, Kcnt1, Kcnt2, Kcp, Kctd1,
Kctd10, Kctd11, Kctd12, Kctd13, Kctd15, Kctd17, Kctd18, Kctd19, Kctd2, Kctd20, Kctd21, Kctd3, Kctd4, Kctd5, Kctd6, Kctd7, Kctd8, Kctd9, Kdelr1, Kdelr2, Kdelr3, Kdf1, Kdg4, Kdm1a, Kdm1b,
Kdm2b, Kdm3a, Kdm3b, Kdm4a, Kdm4b, Kdm4c, Kdm4d, Kdm5a, Kdm5b, Kdm5c, Kdm6a, Kdm6b, Kdm7a, Kdsr, Keap1, Khdc4, Khdrbs1, Khdrbs2, Khdrbs3, Khk, Khnyn, Khsrp, Kiaa0100, Kiaa0895, Kiaa1522,
Kidins220, Kif11, Kif12, Kif13a, Kif14, Kif15, Kif16b, Kif17, Kif18a, Kif18b, Kif19a, Kif1a, Kif1b, Kif1c, Kif20b, Kif21a, Kif21b, Kif22, Kif23, Kif24, Kif26a, Kif26b, Kif2a, Kif2c, Kif3a,
Kif3c, Kif5a, Kif5b, Kif5c, Kif7, Kif9, Kifap3, Kifbp, Kifc1, Kifc2, Kifc3, Kifc5b, Kin, Kirrel1, Kirrel2, Kirrel3, Kiss1r, Kit, Kitl, Kiz, Klc1, Klc2, Klc3, Klf10, Klf11,
Klf13, Klf16, Klf17, Klf3, Klf4, Klf5, Klf7, Klf8, Klf9, Klhdc1, Klhdc10, Klhdc2, Klhdc3, Klhdc4, Klhdc8b, Klhdc9, Klhl10, Klhl11, Klhl12, Klhl13, Klhl15, Klhl17, Klhl18, Klhl2, Klhl20,
Klhl21, Klhl22, Klhl24, Klhl25, Klhl26, Klhl28, Klhl29, Klhl3, Klhl32, Klhl34, Klhl35, Klhl36, Klhl42, Klhl7, Klhl8, Klk10, Klk11, Klk1b22, Klk8, Klrg2, Kmt2a, Kmt2b, Kmt2d, Kmt5a, Kmt5b,
Kmt5c, Knl1, Knop1, Knstrn, Kntc1, Kpna1, Kpna2, Kpna3, Kpna4, Kpna6, Kpna7, Kpnb1, Kptn, Krabd3, Kras, Krcc1, Kremen1, Kremen2, Kri1, Krit1, Krr1, Krt10, Krt17, Krt18, Krt222,
Krt7, Krt81, Krt86, Krt9, Krtap10-34, Krtap28-13, Krtcap2, Krtcap3, Ksr1, Ksr2, Ktn1, Kxd1, Kyat1, Kyat3, L1cam, L1td1, L2hgdh, L3hypdh, L3mbtl1, L3mbtl2, L3mbtl3, L3mbtl4, Lacc1, Lactb2, Lad1,
Lag3, Lage3, Lama1, Lama3, Lama4, Lama5, Lamb1, Lamb2, Lamb3, Lamc1, Lamc2, Lamc3, Lamp2, Lamp5, Lamtor1, Lamtor2, Lamtor3, Lamtor4, Lamtor5, Lancl1, Lancl2, Lancl3, Lap3, Laptm4b, Laptm5,
Large1, Large2, Larp1, Larp1b, Larp4, Larp4b, Larp7, Lars2, Las1l, Lasp1, Lat, Lat2, Lats1, Lats2, Layn, Lbh, Lbhd1, Lbhd2, Lbr, Lca5, Lca5l, Lcat, Lclat1, Lcmt2, Lcor,
Lcorl, Lcp1, Ldaf1, Ldb1, Ldha, Ldhal6b, Ldhb, Ldhd, Ldlr, Ldlrad3, Ldlrad4, Ldlrap1, Ldoc1, Lef1, Lefty1, Lefty2, Lekr1, Lemd1, Lemd2, Lemd3, Leng8, Leng9, Leo1, Lep, Lepr,
Leprot, Letm1, Letm2, Letmd1, Lfng, Lgals1, Lgals3, Lgals4, Lgals7, Lgals8, Lgalsl, Lgi3, Lgi4, Lgmn, Lgr4, Lgr5, Lgr6, Lhb, Lhfpl2, Lhfpl3, Lhfpl5, Lhfpl6, Lhpp, Lhx1, Lhx2,
Lhx3, Lhx4, Lhx6, Lhx9, Lias, Liat1, Lif, Lifr, Lig1, Lig4, Lima1, Limch1, Limd1, Limd2, Limk1, Limk2, Lims2, Lin28a, Lin37, Lin52, Lin54, Lin7a, Lin7b, Lin7c, Lingo1,
Lingo2, Lingo3, Lins1, Lipe, Lipg, Liph, Lipt1, Lipt2, Litaf, Lix1, Lix1l, Lkaaear1, Llgl1, Llgl2, Llph, Lman1, Lman2, Lmbr1, Lmbr1l, Lmbrd1, Lmbrd2, Lmcd1, Lmf1, Lmln, Lmna,
Lmnb1, Lmnb2, Lmo1, Lmo2, Lmo3, Lmo4, Lmo7, Lmod1, Lmtk2, Lmtk3, Lnpep, Lnpk, Lnx2, Lonp1, Lonp2, Lonrf1, Lonrf2, Lonrf3, Loxl3, Loxl4, Lpar1, Lpar2, Lpar3, Lpar5, Lpcat2,
Lpcat3, Lpcat4, Lpgat1, Lpin1, Lpin2, Lpin3, Lpl, Lpo, Lpp, Lrat, Lratd1, Lrba, Lrch1, Lrch2, Lrch3, Lrch4, Lrfn1, Lrfn2, Lrfn4, Lrfn5, Lrif1, Lrig1, Lrig2, Lrig3, Lrmda,
Lrp1, Lrp10, Lrp11, Lrp12, Lrp1b, Lrp2, Lrp2bp, Lrp3, Lrp4, Lrp5, Lrp6, Lrp8, Lrpap1, Lrpprc, Lrr1, Lrrc1, Lrrc10b, Lrrc14, Lrrc15, Lrrc2, Lrrc20, Lrrc24, Lrrc27, Lrrc28, Lrrc3,
Lrrc36, Lrrc40, Lrrc41, Lrrc42, Lrrc43, Lrrc45, Lrrc46, Lrrc47, Lrrc49, Lrrc4c, Lrrc51, Lrrc56, Lrrc57, Lrrc58, Lrrc59, Lrrc61, Lrrc7, Lrrc71, Lrrc73, Lrrc74b, Lrrc75a, Lrrc8a, Lrrc8b, Lrrc8c, Lrrc8d,
Lrrc8e, Lrrc9, Lrrcc1, Lrrd1, Lrrfip1, Lrrfip2, Lrriq1, Lrriq3, Lrriq4, Lrrk1, Lrrk2, Lrrn1, Lrrtm1, Lrrtm3, Lrsam1, Lrtm2, Lrwd1, Lsamp, Lsg1, Lsm1, Lsm10, Lsm11, Lsm12, Lsm14a, Lsm14b,
Lsm2, Lsm3, Lsm4, Lsm7, Lsm8, Lsr, Lss, Lta4h, Ltb, Ltbp1, Ltbp2, Ltbp4, Ltbr, Ltk, Ltn1, LTO1, Ltv1, Luc7l, Luc7l2, Luc7l3, Lurap1, Luzp1, Lvrn, Lxn, Ly6e,
Ly6g6c, Ly6g6d, Ly6h, Ly6k, Ly6m, Ly75, Lyar, Lyn, Lynx1, Lypd1, Lypd4, Lypd6, Lypd6b, Lypla1, Lypla2, Lyplal1, Lyrm1, Lyrm2, Lyrm4, Lyrm7, Lyrm9, Lyset, Lysmd2, Lysmd3, Lyst,
Lyzl4, Lzic, Lztfl1, Lztr1, Lzts1, Lzts2, Lzts3, M6pr, Macf1, Macir, Maco1, Macrod1, Macrod2, Macroh2a1, Macroh2a2, Mad1l1, Mad2l1, Mad2l1bp, Mad2l2, Madcam1, Madd, Maea, Mael, Maf, Maf1,
Mafa, Mafb, Maff, Mafg, Mafk, Mageb3, Maged1, Maged2, Magee1, Mageh1, Magel2, Magi1, Magi2, Magoh, Magt1, Maip1, Majin, Mak, Mak16, Mal, Mal2, Mall, Malt1, Mamdc2, Mamdc4,
Maml1, Maml2, Maml3, Mamstr, Man1a, Man1a2, Man1b1, Man1c1, Man2a1, Man2a2, Man2b1, Man2b2, Man2c1, Manba, Manbal, Manea, Maneal, Manf, Mansc1, Mansc4, Maoa, Maob, Map10, Map1a, Map1b,
Map1lc3a, Map1lc3b, Map1s, Map2, Map2k1, Map2k2, Map2k3, Map2k4, Map2k5, Map2k6, Map2k7, Map3k1, Map3k10, Map3k11, Map3k12, Map3k14, Map3k2, Map3k20, Map3k3, Map3k4, Map3k5, Map3k6, Map3k7, Map3k8, Map3k9,
Map4, Map4k1, Map4k2, Map4k3, Map4k4, Map4k5, Map6, Map6d1, Map7, Map7d1, Map7d2, Map9, Mapda, Mapk1, Mapk10, Mapk11, Mapk12, Mapk13, Mapk14, Mapk15, Mapk1ip1, Mapk1ip1l, Mapk3, Mapk4, Mapk6,
Mapk7, Mapk8, Mapk8ip1, Mapk8ip2, Mapk8ip3, Mapk9, Mapkap1, Mapkapk2, Mapkapk3, Mapkapk5, Mapkbp1, Mapre1, Mapre2, Mapre3, Mapt, Marchf1, Marchf11, Marchf2, Marchf3, Marchf4, Marchf5, Marchf6, Marchf7, Marchf8, Marchf9,
Marcks, Marcksl1, Marf1, Mark1, Mark2, Mark3, Mark4, Mars1, Mars2, Marveld1, Marveld2, Marveld3, Maskbp3, Mast1, Mast2, Mast3, Mast4, Mastl, Mat2a, Mat2b, Matcap1, Matk, Matn1, Matn2, Matn3,
Matn4, Matr3, Mau2, Mavs, Max, Mbd2, Mbd3, Mbd4, Mbd5, Mbd6, Mbip, Mblac2, Mbnl1, Mbnl3, Mboat1, Mboat2, Mboat7, Mbp, Mbtd1, Mbtps1, Mbtps2, Mc4r, Mc5r, Mcam, Mcat,
Mcc, Mccc2, Mcee, Mcf2, Mcf2l, Mcfd2, Mchr1, Mcidas, Mcl1, Mcm10, Mcm2, Mcm3ap, Mcm4, Mcm6, Mcm7, Mcm8, Mcmbp, Mcmdc2, Mcoln1, Mcoln2, Mcph1, Mcrip1, Mctp1, Mctp2, Mcts1,
Mcts2, Mcu, Mcur1, Mdc1, Mdfi, Mdfic, Mdga1, Mdga2, Mdh1, Mdh2, Mdk, Mdm2, Mdm4, Mdn1, Mdp1, Me1, Me2, Me3, Mea1, Meaf6, Meak7, Mecom, Mecp2, Mecr, Med1,
Med11, Med12, Med12l, Med13, Med13l, Med14, Med15, Med16, Med18, Med19, Med20, Med21, Med22, Med24, Med25, Med26, Med27, Med28, Med29, Med31, Med4, Med6, Med7, Med8, Med9,
Medag, Mef2a, Mef2b, Mef2c, Mef2d, Megf10, Megf11, Megf6, Megf8, Megf9, Mei1, Mei4, Meig1, Meiob, Meioc, Meiosin, Meis1, Meis2, Meis3, Meltf, Memo1, Men1, Mepce, Mertk, Mesd,
Mest, Met, Metap1, Metap1d, Metap2, Metrn, Metrnl, Mettl1, Mettl13, Mettl14, Mettl15, Mettl16, Mettl17, Mettl18, Mettl2, Mettl21a, Mettl22, Mettl23, Mettl24, Mettl25, Mettl25b, Mettl26, Mettl27, Mettl28, Mettl3,
Mettl4, Mettl5, Mettl6, Mettl8, Mettl9, Mex3a, Mex3b, Mex3c, Mex3d, Mfap1a, Mfap1b, Mfap3, Mfap3l, Mfap4, Mff, Mfge8, Mfhas1, Mfn1, Mfn2, Mfng, Mfsd1, Mfsd11, Mfsd12, Mfsd2a, Mfsd2b,
Mfsd6l, Mfsd8, Mga, Mgarp, Mgat1, Mgat2, Mgat3, Mgat4a, Mgat4b, Mgat4d, Mgat4e, Mgat5, Mgat5b, Mgll, Mgme1, Mgmt, Mgrn1, Mgst1, Mgst3, Mia2, Mia3, Mib1, Mib2, Mical1, Mical2,
Micall1, Micos10, Micos13, Micu1, Micu2, Mid1ip1, Mideas, Midn, Mief1, Mien1, Mier1, Mier2, Mier3, Mif, Mif4gd, Miga1, Miga2, Mims1, Minar1, Mindy1, Mindy2, Mindy3, Mindy4, Mink1, Miox,
Mipep, Mipol1, Mis12, Mis18a, Mis18bp1, Misp, Misp3, Mitd1, Mitf, Mix23, Mixl1, Mki67, Mkks, Mkln1, Mknk1, Mknk2, Mkrn1, Mkrn2, Mks1, Mlec, Mlf1, Mlf2, Mlh1, Mlh3, Mlip,
Mlkl, Mllt1, Mllt10, Mllt11, Mllt3, Mllt6, Mlph, Mlst8, Mlx, Mlxip, Mlxipl, Mlycd, Mmaa, Mmab, Mmachc, Mmadhc, Mmd, Mme, Mmel1, Mmgt2, Mmp11, Mmp14, Mmp15, Mmp16, Mmp17
